SLC25A5-AS1 (Homo sapiens): relations recorded in curated interaction databases

SLC25A5-AS1 interacts with DDX39A (BioGRID) [PMID 32393512]; TRIM25 (BioGRID) [PMID 29117863].